# cellular monovalent inorganic cation homeostasis (GO:0030004)

Organism: Drosophila melanogaster
Source: FlyEnrichr library GO Biological Process 2018
Set type: genes annotated to a Gene Ontology biological process

Genes (11):
Atpalpha, CG11703, CG33310, CG5250, JYalpha, Ndae1, Nhe2, nrv1, nrv2, nrv3, Raf
